Gene set: NCI-H209
Species: Homo sapiens
Database: Harmonizome dataset Klijn et al., Nat. Biotechnol., 2015 Cell Line Gene Expression Profiles
Description: Small cell lung cancer cell line. (BRENDA Tissue and Enzyme Source Ontology, BTO_0003020)
Set type: cell line
Association: gene-cell line associations by differential expression of gene across cell lines
Measurement: gene expression by RNA-seq

High expression (1624):
MICAL2 MTURN GRIN2C ARHGEF10 ZNF517 LOC100130027 SLC36A4 TCF12 ZBED8 DZIP3 LRBA KHDRBS1 RTL6 ZNF362 SLC35D4 BRD2 DMC1 GMDS-DT KBTBD7 CENPBD1P ANKRD6 SCRN1 PDCD6 ZCCHC14 IGFBP2
MOAP1 LYRM2 PUM1 ZNF24 SLC68A1 OSCP1 KPNA6 MNAT1 CEP72 EXD2 SLC35A5 B3GNT5 TRAPPC9 THRAP3 SMPD3 EMC10 SLC24A1 DHFR2 SLX4 AKT3 LINC00667 KBTBD6 PTGR2 TTLL5 BSDC1
RBBP4 ATXN7L3B PLEKHB1 HILPDA TPD52 ADI1 CMIP AREL1 SH3BP4 JPH3 SIX4 MRFAP1 ZC3H6 SPATA17 SPICE1 KDM1B ANK2 LPCAT1 C10orf95-AS1 PATZ1 EIF4G2 ZNF397 SLIT1 PNPLA7 GPRASP1
ICA1 MARCKSL1 DNAL4 LOC100287015 FOXJ3 SCNN1A HES6 RFX2 CDCA8 CDC5L PABIR1 GARIN5A GSE1 C6orf89 LINC00526 MANEAL DPYSL3 GRAMD1C APBB1 ZNF778 SIRT5 AK9 SUN1 PSMD7 NUAK1
SIX1 IQCC RRM1 MBD5 PNMA1 ABLIM2 ZBED5 C17orf100 ZFP90 CAMK1D ZNF91 SNIP1 HNRNPA0 GTF2A1 MMP11 DCAKD CALM1 AGO1 USP14 PLEKHM3 GLRX5 WDR7 SPPL2B ZSCAN12 TNKS
CDK19 LDLRAD4 SLC26A5 HNRNPLL ZMYM4 ARHGEF7 WWOX USP47 ARLN ERCC6L2-AS1 AACS TMC2 CNOT7 MEAF6 WDR31 REV3L PTPRF KLHDC3 DYNLL2 LOC100652972 SEC11C HSP90AA1 C14orf93 RMI1 PRR15L
BLTP1 MCPH1 CFDP1 CSTF3 ACTR1B C10orf95 CBX5 SMAD4 DCAF5 CBFA2T2 NEBL ZDHHC4 ZC2HC1C CEP112 CLUL1 MORN4 SDHAF4 PCYOX1L AGO4 KRABD2 KDM7A ALX3 RETREG1 PTENP1 KPNA5
LOC143666 ZFP62 MYCL ZNF844 NEURL1B CYP3A7 TMPRSS6 TSHZ1 PPM1E CRTC1 BBS7 RIMKLA YLPM1 AGPAT1 TMEM169 ZFP1 FBXL4 SP4 RAB40B SPIRE2 GABARAPL2 C11orf16 TBCK GPR146 VIPAS39
EXTL3 TAF7 C6orf47 TBCC FBXO21 TRIT1 C8orf33 HSBP1 LOC93622 SMS SEPSECS BCR GNAO1 USF3 KIF27 INPP5B NAPB KDM4A-AS1 CHMP1B C1orf50 ZC3H18 RXRB PRR14L ULK2 GUSBP2
LOC646719 FAM117B IFT70A LMBRD2 TLE5 ATMIN ZNF407-AS1 TUG1 INSR FDFT1 ZNF516 SYNC EIF3J-DT LOC648987 ZFP41 ZNF271P SRD5A1 ZSCAN30 TXLNA MAD2L1 VPS52 ELAPOR1 ATP8B1 ZNF322 CNKSR3
MMUT AK7 ZSCAN16-AS1 IPO5P1 RTCA-AS1 LFNG SNAPC3 MTMR7 MAZ LZTS3 CEP97 TAF2 ERG28 KCNH3 GDAP1 EXO5 DNAL1 ARL6IP1 SOX4 RPRD1A TPPP C11orf58 DOP1A ZNF623 TECPR2
PSMB2 ZNF233 ZNF680 COXFA4L2 JPT2 ZNF292 VANGL2 PTGR3 KLHL9 ZNF706 MT1F ST3GAL3 KIDINS220 ZNF7 NEURL1 MIR210HG BBS9 GAREM1 GTPBP8 ZNF184 LOC646999 ZNF236 AGO3 YPEL1 RAPSN
PHF3 PPP1R37 ATG3 FAR1 TXNDC16 PWWP2A PLEKHG4B COX7A2 LCK VAMP2 KIAA1586 DLL3 FZD3 SMIM12 KCTD17 CACNA1A ZNF250 PARD6G-AS1 NDC80 ABHD10 LOH12CR2 KLHL26 EXOC3-AS1 PPIE ATP6V1A
FGD3 TMED10P1 ARHGAP19-SLIT1 NUCKS1 SEZ6L2 HNRNPK ARMCX5-GPRASP2 CHD4 MTMR9 KDM4B POLR2A C11orf71 MUM1 TTC39C HOXA-AS3 SCAPER PRRC2A H1-10 ZNF211 GPRASP2 ZCCHC17 PCM1 ZRANB1 ZNF396 ASTN2
AKIRIN2 LOC100507656 TMED8 PPP1R21 LOC100505549 BAZ2B C18orf32 PHF10 MED25 RARS2 ZNF596 TRIM68 MTSS1 UBR7 PHC2 CHLSN MYLIP MCF2L2 GKAP1 ILF3-DT GPATCH2L CACNA1H CCDC154 WEE2-AS1 HMGCS1
SNRNP27 MARCHF6 SIGIRR ZNF451 LPIN2 TAPT1 SLC30A9 LRRC24 ZNF532 ZNF254 STK32C ZNF578 ZMYM1 FBXO25 SPTY2D1 SRP14 TMPO OTULINL NDUFS5 CSTPP1 GRIK5 CREB1 LRRC14 COA5 LARP7
ZNF616 FAM120B IFT70B LOC100288152 AHRR MIAT VPS4B GTSE1-DT ARID1B PPP1R13B PTOV1-AS1 LINC01530 MARK3 TOP2A C1orf122 SPATA7 ATP9B POLDIP3 MRFAP1L1 CACNB2 PRRC2B TBCB PEF1 ZNF76 MAPKAPK5-AS1
MAPRE2 BPHL SUDS3 RALBP1 TMTC4 MVD ZNF510 ZBTB8A YWHAZ ZSCAN20 ZNF221 DUSP8 SNW1 NAP1L4 TNRC6B SREBF2 KAT14 PPP6C ARK2N POLI ZNF483 GRID2IP NGRN KDM3A DDC
MSMO1 FRS3 RPL8 ZNF260 FIG4 YWHAE CHTF8 MAPK8IP1 PIGP ZNF512 PAPLN UNC79 MAGEF1 ADAT1 VPS13B C2orf15 PGBD1 WDR5B AZIN1 MDP1 MAPK8IP2 USP37 MTMR9LP RTN3 SLCO3A1
SNURF LOC389831 TSC22D1-AS1 TSPYL4 RNGTT C1QL3 AP2A2 SNRPN CLN8 ANKRD46 TPGS2 PGS1 UCP2 BCAS3 CELF5 ROCK1 ODAD3 SLC22A23 SMC2 PPP1R36 DLGAP3 MCM3 EPC2 SBF2-AS1 ZNF658
HNRNPA2B1 HDHD2 MOB2 LIN52 UBR5 RASD1 LOC100272217 GRAMD2A TUBA1A DMTN TMEM234 YPEL2 PITPNA-AS1 ZNF710 NONO PACS2 ZNF34 YRDC ZNF638 RMP64 ZNF610 SPIN4 SENP7 UTP14C RASAL1
LRRC69 TRAPPC8 TIMM10B KLC1 TERF1 SRSF4 ZNF407 CADPS2 GINS2 ZKSCAN2 ZNF525 PLCB1 TERF2IP BMF RLF GPANK1 PEX11G PCBP1 GPRIN1 HERC2 CYB5R3 LINC00663 ZNF713 CFAP70 UBB
LNX1 PIK3IP1 USP30 NDUFA6-DT CCDC30 SLC25A11 STXBP5L PTPRA TAF11 CIPC GNB5 TYMSOS ZNF160 EVL IPO13 ZNF561-AS1 LOC283887 OARD1 RBM4 CD24 CDADC1 IGSF9 SOAT2 POLR2K LINC01816
SNRNP40 CCDC102B MEST C2orf68 KDM7A-DT SELENOP FGGY OTUD6B-AS1 PHF8 KMT5C RAPGEF5 LRRC27 UBE2W LINC03040 CCDC152 RBM12B ERO1B SLC2A1-DT LOC100506379 MIR3605 RMI2 UQCC2 LEMD2 TMPO-AS1 ZC3H4
ATP6V1G2 ZNF594 NFYC-AS1 LINC02210 C10orf88 NECAP1 ATF7IP MYEF2 CCNE2 FAF1 SARAF OBSL1 DCAF7 TMEM150C ENO2 GABPB1-IT1 ID2 GNL2 ZNF559-ZNF177 DCTN4 TXNIP TMEM254 CFAP263 FAM168B ZNF10
ZFHX3 ABCA5 CLSPN DLL4 CCDC126 BNIP3 SQLE KLF13 YTHDC1 CNOT6 NNT-AS1 GPRASP3 DGCR2 LRRC75A LOC729088 CASP8AP2 PTK2 PEBP1 HPCA RSBN1 PIAS2 DAAM1 ZNF177 RNF8 ZKSCAN4
TCF19 WIPI2 TMEM121B SLC39A9 C5orf24 CTR9 RBM14-RBM4 TOMM70 ADPRS NOTCH4 PHF2 USP20 BRF1 CGNL1 AMN1 CCNA2 SDR39U1 C22orf39 WRNIP1 CNTLN IMPA2 PRSS54 MSI2 METTL4 ZNF227
RASD2 VESTAR ZNF708 MKS1 CCDC191 ZBTB18 MDC1 TMEM80 ANGPT2 CCNB2 SUSD6 SVBP TRIM3 ZNF611 LINC00847 SYNE3 INSIG1 NBEA THOC1 DDX6 SBK1 CDK5R1 PLA2G6 SPIDR LOC100506207
IFT57 QSOX2 EDC3 PHIP GAL3ST3 MIB1 AKIRIN1 EMP2 ACSF3 SBF2 FAM234A AGPAT5 CIRBP CTDP1 OAZ2 DDX24 RING1 ZNF853 SNX29 BLOC1S5 TSG101 MACROH2A1 KDM4A ESPN RELCH
ARF2P RAB3IP YIPF3 B4GALNT4 ATRX SMAD9 ETS2 COMMD5 ZNF252P HCG25 ZFP30 TRIP11 DNAI4 WEE1 CELF6 ZNF766 UPF1 BRSK2 MRPL30 NXPH4 LOC100127974 VPS39 BBS1 ZFHX2 ING4
GOLGA7B CDKN1B LOC554206 LINC01003 TBCD KIF13B BMP8B TRAM2-AS1 USP22 RPP21 ALDH6A1 SCRN3 ZNF649 AIRIM NSF RNF141 ZMYND12 ZNF585A THAP12 MEGF8 TKFC MTCL3 MORN3 NFYC STAU2
ANKRD24 CHRM4 LATS1 RABGAP1L FNDC5 LCMT2 PEMT PCGF5 ATL1 HINT2 C16orf95 HTATSF1P2 TGFBR3L MTF1 CD47 SENP6 ZNF264 ZNF223 VARS2 ZBED11 ZFP14 ARF5 RMND5B PHF14 SPA17
ZNF551 TMEM14A BRD3 TMEM231 SCD TSNARE1 BRD1 RTF1 PTP4A3 TMEM116 THAP7-AS1 EPCIP-AS1 FAM234B RBPJ CHMP1A ZKSCAN8 TRIM39-RPP21 IRF2BPL HNRNPH3 ZNF329 GSK3B GABARAP C2orf81 MBTPS1 TSPYL1
OSBP IFT74 YWHAQ CYB5R4 CRIP2 SYT11 CDKAL1 WDR27 PDE5A EPC1 USP38 TTC28-AS1 TMEM254-AS1 ZNF248 EEFSEC MON1B HPX FARP2 C9orf72 ZNF772 LOC728752 ACOT13 SOS1-IT1 FBXO15 LYSMD4
MTX2 SF3A3 MPPE1 ELF2 NCOA1 LOC100507437 ACBD7 IRF2BP2 TMEM54 ZEB1-AS1 TRIM27 MVB12B ERMAP ARL6 TEAD1 DBT FLJ22184 NDUFA7 KLHL28 ACVR2A BAG5 MACROH2A2 KIFC1 ADSS1 ZNF776
ATXN3 PALM YPEL3 PIGS RPL17-C18orf32 ZFYVE1 BTBD8 FRA10AC1 JRK PET117 OIP5-AS1 TRIQK ZNF134 MCF2L LINC00938 RALGDS C1QTNF3 EIF2AK1 GMNN HEATR5B BTBD9 ZBTB11-AS1 HAGH ACYP1 ARFIP2
ALG11 TMEM8B DOP1B BRPF3 ZNF252P-AS1 TRIM36 GNG4 KATNAL2 SUB1 C11orf65 MBD1 SRR LOC100506674 COL9A2 DYM ZNF675 BCL2L11 KCNH2 LINC02878 APOLD1 MTRFR CERS4 XRCC5 CRY1 WDSUB1
ZNF554 RPH3AL TRIM45 CCDC87 PDCL FAXC TLE2 YY1 SMYD3 CARNS1 APOOL ZNF595 IDH2 LOC100508329 ELP2 ABT1 TOGARAM1 EXOSC9 HECTD4 TMEM94 TMPRSS9 TMOD2 TTC9 RNF5 MRPL57
RAB3D DHRS4-AS1 DYNLT1 RANBP9 UBQLN2 ZNF599 UBALD2 GSDMA DLST PANK3 SFPQ PARP6 MEGF11 TMEM198 FJX1 PAXIP1-DT FBXW4 MYO1D DCLRE1A LOC100506314 NOD1 CCDC88C ID2-AS1 TPRN RFWD3
ADCK5 MIR4639 RALGAPA2 RIC8B C6orf62 FANCC URB1-DT UBXN4 MRPL17 MCUR1 PIMREG SLC9A3 RAD21 CFAP43 GNRHR2 PRMT6 PNRC1 ZNF830 C18orf54 RPL23AP53 ZNF417 INTS15 HMGN4 EML5 N4BP2
LANCL1 UNC119B KRCC1 GLIPR2 FAM220A TMEM151B DNAJC6 ASB1 CPSF2 HACE1 ATAD2 SMCO4 OGA FZR1 FAM174B NSG1 CAND1 POMK ANKS1A UFL1 PDZD4 SLC67A2 ZNF426 WDR33 PPP1R10
CHD6 THTPA TXNL4A CREBL2 TLCD3B MESP1 STMP1 ZNF484 PAXBP1-AS1 SUPT3H RCOR2 RAPGEF4 NAA50 DNAJC18 PAPOLG ZNF821 LOC100289098 DPCD NYAP1 IRAK1BP1 SIRT3 EXOC3L1 CIRSR SPTBN2 ELAC1
RUNDC3A HDAC1 KLHL8 MANEA RMDN1 ZNF627 MADD TAF5 CPT1C H1-10-AS1 NPC1L1 ZXDB SPECC1L DNALI1 TBC1D16 DTD1 PTPRN SPARCL1 SYNE2 CARHSP1 POLR2D SF3B5 GFI1 MBOAT2 MIR4749
PAIP2B ZNF2 DYNC2LI1 FAM219B ZNF33A DGAT2 CHRNB2 VPS28 WDR25 GLCCI1 LOC100131655 LOC100506753 ATPAF2 MISFA MEIG1 MEGF9 TRIM13 SYNCRIP KNSTRN VIRMA SYP KLHDC4 SERGEF DROSHA PTPDC1
ZBTB10 FSD1L ADGRG4 RIOK3 ZER1 SSC4D CELF3 SYNJ2BP ZNF543 MED20 ATF5 PPP1R3E CENPV TFCP2L1 SMCHD1 SCAMP5 LOC728613 RNF20 UNC13A ATG2B PEX2 NIPBL NFKBIL1 MBD3 ZNF704
CBX3P2 HAUS1 ZNF808 SCAI AP3S2 PHF20L1 KANSL1 CORO7 NIPAL2 PXYLP1 TLCD5 GSTA4 MKRN1 MYO5B RHOT1 RPL7L1 FOXO6 MTCH1 CABP7 ELMOD2 PLA2G12A APOL4 ZNF251 GNRH2 CDT1
LYSMD1 LEMD3 CEP192 PPM1B MAPT NUP50-DT ZKSCAN3 SGPL1 PHOSPHO2 CEP162 SEMA4C ESCO1 BLTP3A TRAPPC3 LOC399815 CPEB3 SEPTIN3 TULP4 SFT2D3 PSD JUN NSMCE2 GDI1 HCG27 DRD4
MATR3 BTG2 MANSC1 DCAF11 MSH6 EGLN3 YARS1 IL4I1 ZFTRAF1 BIK FHIP1B CASC2 C5orf22 MARCHF1 LOC100293044 PDK1 LNP1 ILRUN LINC01521 ZNF33B JAG2 FANCA B3GALT4 TEKT4P2 HMMR
CARF SAFB BACE1 DYNC1I2 SYCE1L BRD3OS FAM171A2 BBS4 ZFP69B SLC15A4 ZNF646 KLHL11 GDF9 MAP3K10 ARRDC4 PPP2R3B BICDL1 SYNJ2BP-COX16 TRIM44 LRRC57 GABPB1-AS1 RIMS3 PSEN1 PTOV1 RFX3
APH1B SMPD5 TOLLIP PRO0611 LMBR1 AUTS2 ALDH3B2 NIPSNAP1 PLPP6 HMGN3-AS1 FOXP4 ZC3H3 RPL30 ANKRD12 NCDN DRC1 B3GNT4 EFNB3 RIPK1 LOC100507217 RSF1 NIPSNAP3A NAALADL1 COG4 MIR4751
LOC100129216 COX6C AARS2 CBX1 MRPL14 TNPO2 GTF2IRD1 HMGN3 MED9 SELENOW COA1 MAPK14 GLYR1 SUN2 MEX3B TBC1D31 CEBPD ZNF629 FUT1 SRCIN1 TPSG1 TTC3P1 LOC400099 EID1 EBF4
PPP2R5C FEM1B TUBA1B WASF1 ARHGEF9 PCNP CORO7-PAM16 CNOT8 CAMK2B YES1 H3-3B CALM3 MAML1 TMEM205 RTTN DAXX TCP11L2 ADCK2 HINT3 KIF3C UNC13B S100PBP JAM3 RHPN1-AS1 EFHC1
SLC12A6 MPI METTL14 MTHFSD PXMP2 DHRS12 DCAF16 ERCC6 RPA3 SLIRP-OT1 WDFY3 ADGRL1 R3HDM2 RRAGD ZMYM2 ATE1OSP ZNF681 RAP2A SMARCB1 LOC100506127 WDR45B MYH14 SMIM8 SYDE2 GRIP1
IQCH SACK1E IST1 ZNF615 NHLRC2 SLC25A4 BSN RANBP3 RPRD2 CCNY POLR3GL BCKDHB TUBB2B TADA2A FBXW7 ATP6V0B SARM1 FRG1BP PIAS4 CKAP5 NLRC3 ICE2 HECA SYN1 CEP68
ZNF780A NUP58 CPLX1 FAM161B VPS13A KMT2C IFI27L1 ZXDC CLIP3 LRRC37A4P DNAH6 ZBTB14 ABHD16A ARHGAP19 MAP2 RRAGB CERK CPE TET3 GJA9-MYCBP CLGN PINX1 CDC42BPB DEPDC1 ACRBP
ZSWIM5 MIR630 GOLPH3 FP6628 ZNF836 ZNF875 ZGRF1 CEL PRC1 MYCBP G3BP2 USP42 OAZ1 FOCAD PPP6R2 KNL1 LYRM9 LRP2BP HSF2 ATG4A ALMS1P1 CENPC MIPEPP3 MNS1 ZDHHC13
RNMT SCOC DYRK1B PODXL2 FBXO38 CHD3 BTBD10 CDC7 ZNF112 CSTF2T TRAPPC12 NUDT7 CSNK1G1 SEPTIN5 C1QTNF3-AMACR HPSE ZSCAN26 SPTBN4 ZNF253 KLHL2 AMACR ARPIN-AP3S2 PLEKHG5 CHD7 KDM6B
RTN2 ANGEL1 BOLA1 SPTB DMAC1 LOC100132356 TMEM128 PGAM2 NEB FAM167B MAST1 DGCR6 SMARCA5 BCL7A UBAC2-AS1 COCH VPS8 TMEM132A TTC32 HNRNPU KIF5B GUSBP1 DCHS1 HMGXB4 UBN2
DYDC2 SEPT5-GP1BB VPS37A NKPD1 SLU7 TOB1-AS1 RNF168 APBA1 NEK9 SHF ZNF691 VWA5B2 TMEM134 EIF4A2 NEK1 ATP2A3 CNIH2 GNA11 CFAP20 MICU1 CAMSAP1 CSNK1D GMCL1 EID2B ZBTB5
KAT6A ALG1L1P EID2 DEAF1 NPTXR GRAMD4 NUSAP1 MSL1 ADNP2 CA9 FAM184A GLOD4 FAM43A RAD1 TDP2 KLHL24 ANKRD53 CLK3 SLC12A7 RBBP8 LSM4 TTC41P GLIDR CNNM3-DT KLHL36
SPEN-AS1 LRRC37B SNAI3 TEX22 GAREM2 ATP6V0E2 INTS6-AS1 RRAGA ZNF557 SH3PXD2A ZNF709 DNAJA4 LINC00957 EFCAB7 LOC113230 LINC01011 BCDIN3D BMERB1 FKBP1B ANKRD19P CCDC28B HMGB2 ORC3 SLC39A3 MINDY3
DUSP19 PTMA PRUNE1 PTTG1 FANCE WDR88 NRSN2 LOC100288842 TTC3 ZNF81 RCOR1 SNAP47 ARTN SLC24A5 FA2H IVNS1ABP LOC145837 MYBPC2 CRHR1 ZNF493 CKAP2 CPNE2 RNF138 ZBED5-AS1 SAP18
ANKRD37 CYFIP2 LOC100129361 PEX39 ZFP69 CLK1 BCKDHA FOXK2 SCG2 ZNRD2-DT RBM8A RAB11FIP3 TSLIG1 MLLT11 C22orf46P TIGD1 PAK6 ALKBH5 LOC643072 FAM229B ZNF519 HPS6 KHNYN TNFRSF13C DYNLT2B
PRKX PSIP1 ADAMTS13 ZNF324B ATP6V1B1 ARNT2 AVL9 NUP62 NAPG HNRNPL CNPY3 CNNM3 ZNF785 RHBDL3 DISP2 FOXN3 ACOT2 BACE1-AS CEP44 GGNBP2 SLC8A2 COX16 IDI1 TIFA BEX3
KIAA0319L SCRIB EFL1 C2CD3 TYW2 MRTFB METTL15 ZHX1 USP27X NNT R3HCC1 C2orf69 FARS2 LGALS8-AS1 BRSK1 ZNF850 PHKG1 GPAA1 GRIN3A DICER1-AS1 ZNF358 RNF19A ADIPOR1 SNX19

Low expression (14):
LYSMD3, TRAP1, ARRDC3, MAN2A1, CREBBP, MRGBP, SLF1, SNORA73B, POC5, CDK5RAP1, TMEM167A, DPM1, COA7, DNAJC2
